Organism: Homo sapiens
Source: DISEASES (Jensen lab), knowledge channel; confidence from 1 to 5

Genes annotated directly (1):
- FMR1 (fragile X messenger ribonucleoprotein 1): confidence 5, MedlinePlus | confidence 4, UniProtKB-KW

Genes annotated directly: confidence 5, MedlinePlus (36):
- AKT1 (AKT serine/threonine kinase 1)
- AOPEP (aminopeptidase O (putative))
- AR (androgen receptor)
- BARD1 (BRCA1 associated RING domain 1)
- BRCA1 (BRCA1 DNA repair associated)
- BRCA2 (BRCA2 DNA repair associated)
- BRIP1 (BRCA1 interacting DNA helicase 1)
- CDH1 (cadherin 1)
- CHEK2 (checkpoint kinase 2)
- CTNNB1 (catenin beta 1)
- DENND1A (DENN domain containing 1A)
- ERBB4 (erb-b2 receptor tyrosine kinase 4)
- FSHB (follicle stimulating hormone subunit beta)
- FSHR (follicle stimulating hormone receptor)
- FTO (FTO alpha-ketoglutarate dependent dioxygenase)
- GATA4 (GATA binding protein 4)
- HMGA2 (high mobility group AT-hook 2)
- INSR (insulin receptor)
- KRR1 (KRR1 small subunit processome component)
- LHCGR (luteinizing hormone/choriogonadotropin receptor)
- MRE11 (MRE11 double strand break repair nuclease)
- NBN (nibrin)
- OPCML (opioid binding protein/cell adhesion molecule like)
- PALB2 (partner and localizer of BRCA2)
- PIK3CA (phosphatidylinositol-4,5-bisphosphate 3-kinase catalytic subunit alpha)
- PRKN (parkin RBR E3 ubiquitin protein ligase)
- RAB5B (RAB5B, member RAS oncogene family)
- RAD50 (RAD50 double strand break repair protein)
- RAD51C (RAD51 paralog C)
- RAD51D (RAD51 paralog D)
- STK11 (serine/threonine kinase 11)
- SUOX (sulfite oxidase)
- THADA (THADA armadillo repeat containing)
- TOX3 (TOX high mobility group box family member 3)
- TP53 (tumor protein p53)
- YAP1 (Yes1 associated transcriptional regulator)

Genes annotated directly: confidence 4, UniProtKB-KW (27):
- AARS2 (alanyl-tRNA synthetase 2, mitochondrial)
- BMP15 (bone morphogenetic protein 15)
- BNC1 (basonuclin zinc finger protein 1)
- C14orf39 (chromosome 14 open reading frame 39)
- DIAPH2 (diaphanous related formin 2)
- ERCC6 (ERCC excision repair 6, chromatin remodeling factor)
- FANCM (FA complementation group M)
- FIGLA (folliculogenesis specific bHLH transcription factor)
- FOXL2 (forkhead box L2)
- GDF9 (growth differentiation factor 9)
- HFM1 (helicase for meiosis 1)
- HSF2BP (heat shock transcription factor 2 binding protein)
- KASH5 (KASH domain containing 5)
- MCM8 (minichromosome maintenance 8 homologous recombination repair factor)
- MEIOB (meiosis specific with OB-fold)
- MGA (MAX dimerization protein MGA)
- MSH4 (mutS homolog 4)
- MSH5 (mutS homolog 5)
- NOBOX (NOBOX oogenesis homeobox)
- NR5A1 (nuclear receptor subfamily 5 group A member 1)
- POF1B (POF1B actin binding protein)
- SPATA22 (spermatogenesis associated 22)
- STAG3 (STAG3 cohesin complex component)
- SYCE1 (synaptonemal complex central element protein 1)
- SYCP2L (synaptonemal complex protein 2 like)
- TP63 (tumor protein p63)
- XRCC2 (X-ray repair cross complementing 2)

Further genes annotated to more specific terms (5):
- EIF2B2 (eukaryotic translation initiation factor 2B subunit beta)
- EIF2B3 (eukaryotic translation initiation factor 2B subunit gamma)
- EIF2B1 (eukaryotic translation initiation factor 2B subunit alpha)
- EIF2B5 (eukaryotic translation initiation factor 2B subunit epsilon)
- EIF2B4 (eukaryotic translation initiation factor 2B subunit delta)

Term: ovarian disease
A female reproductive system disease that is located in the ovary.
Identifier: DOID:1100
Synonyms: ovarian diseases
Parent terms: is a gonadal disease; is a Adnexal Diseases
Child terms with annotated genes: leukoencephalopathy with vanishing white matter (5); ovarian dysfunction (18); ovarian cyst (18); Ovarian Neoplasms (19); Primary Ovarian Failure (28)
